Hoxa6 (homeobox A6)
Mus musculus, RegNetwork

Targets (6):
Pou2f1 Pbx1 Polr2i Tsc22d3 Pbx3 Pknox2
